Gene list: LINC00598
Species: Homo sapiens
Database: Enrichr library lncHUB lncRNA Co-Expression
Set type: genes whose expression correlates most with the named gene across public RNA-seq samples
Resource: https://amp.pharm.mssm.edu/lnchub/

Genes (100):
AASS ABCA5 ABCA6 ABCA8 ABCA9 ABCC9 ABCD2 ABHD5 ACACB ACO1 ACSL1 ACVR1C ADGRG6 ADH1A ADH1B ADIPOQ ADRA1A AMDHD1 AOC3 AQP7 ARIH1 AVPR1A BCKDHB C14orf180 CD300LG
CD36 CDO1 CIDEA CIDEC CTH DDR2 DEFB132 DGAT2 EBF1 ECM2 ELMOD3 ETFDH FABP4 FAH FAM47E-STBD1 FOXO1 FSIP2 G0S2 GHR GPAM GPD1 GPR146 GPR180 GRHL1 GYG2
GYS2 HADH HSPH1 IDO2 ITSN1 KCNIP2 KLB LEP LEPR LGALS12 LIPE LPL MMD MOCS1 NEBL NIPSNAP3B PALMD PC PCOLCE2 PDE3B PFKFB1 PLAAT5 PLIN1 PLIN4 PNPLA2
PPP1R1A PPP2R1B PRKAR2B RABGAP1L RETSAT RO60 SIK2 SLC19A3 SLC25A15 SLC25A2 SLC7A10 STBD1 SVEP1 SYNE3 THRSP TLCD4 TMEM132C TOR1AIP2 TRARG1 TTC39C UHMK1 UNC13C ZBTB25 ZFAND5 ZNF117
